# mmu-miR-1896

Organism: Mus musculus
Source: DIANA-TarBase v9

Targets supported by HITS-CLIP (8):
Cdc34, Herpud2, Npc2, Osm, P2ry10b, Serinc1, Tnfrsf23, Xrn2
